Organism: Canis lupus familiaris
Source: Gene Ontology annotations
Aspect: biological process
Evidence codes: IEA electronic annotation

Genes annotated directly (1):
- FOXE3 (forkhead box E3): involved in, IEA

GO term: trabecular meshwork development
The progression of the trabecular meshwork over time, from its formation to the mature structure. The trabecular meshwork is a fenestrated endothelial-like tissue situated at the intersection of the cornea and the iris. The trabecular meshwork provides drainage for the aqueous humor.
Identifier: GO:0002930
Parent terms: is a tissue development; is a animal gross anatomical part developmental process; part of camera-type eye development
